# MS

Organism: Caenorhabditis elegans
Source: WormBase anatomy annotations

Embryonic founder cell

Genes expressed here (15):
- apx-1 (Anterior pharynx in excess protein 1;Delta-like protein;EGF-like domain-containing protein): WBPaper00002479
- ftt-2 (14-3-3 domain-containing protein;14-3-3-like protein 2): WBPaper00002793
- gld-1 (Female germline-specific tumor suppressor gld-1): WBPaper00002610
- inx-3 (Innexin-3): WBPaper00005835
- med-1 (GATA-type domain-containing protein): WBPaper00004636; WBPaper00028492
- med-2 (GATA-type domain-containing protein): WBPaper00028492
- mes-3 (Polycomb protein mes-3): WBPaper00005019
- mrg-1 (Mortality factor related protein 1): WBPaper00028985
- nhr-2 (Nuclear hormone receptor family member nhr-2): WBPaper00002779
- pal-1 (Homeobox protein pal-1): WBPaper00002573
- plp-1 (Transcriptional activator plp-1): WBPaper00032400
- scc-1 (Sister chromatid cohesion protein 1): WBPaper00005937
- skn-1 (BZIP domain-containing protein;Protein skinhead-1): WBPaper00001785
- sun-1 (Sun domain-containing protein 1): WBPaper00006526
- tbx-35 (T-box transcription factor tbx-35): WBPaper00024981; WBPaper00027745

Genes expressed here: WBPaper00024645 (6):
- sdz-1 (Skn-1 dependent zygotic transcript 1 protein)
- sdz-33 (F-box associated domain-containing protein sdz-33)
- sdz-31 (SKN-1 Dependent Zygotic transcript)
- nit-1 (CN hydrolase domain-containing protein)
- sdz-36 (SKN-1 Dependent Zygotic transcript)
- sdz-4 (F-box domain-containing protein)

Genes expressed here: WBPaper00024981 (5):
- hlh-25 (Helix-loop-helix protein 25)
- hlh-27 (BHLH domain-containing protein)
- hlh-28 (BHLH domain-containing protein)
- hlh-29 (BHLH domain-containing protein)
- sem-2 (Transcription factor sem-2)

Identifier: WBbt:0004458
Parent terms: is a embryonic cell
